Organism: Homo sapiens
Source: Enrichr library Rummagene signatures
Set type: gene sets mined from supplementary tables of open-access papers
Resource: https://rummagene.com/

Labelled up (659):
A1CF, ABCG2, ABHD16A, ABTB3, ACBD7, ACOT4, ACOT7, ACOX2, ADAP1, ADCK5, ADGRG5, ADGRG7, ADRM1, ADSS1, AGMAT, AGO3, AGTRAP, AHRR, AKR1C1, AKR1C2, AKR1C3, AKR1C4, AKT1S1, AKT2, ALDH5A1,
AMIGO2, ANGEL1, ANKH, ANKRD27, ANKS4B, ANPEP, ANXA13, APMAP, APOE, AQP1, AREG, ARFGAP1, ARHGAP39, ARRB2, ARRDC4, ASAH1, ASB13, ASB9, ASCL2, ASRGL1, ATAD2, ATAD3A, ATAD3B, ATAD3C, ATP10B,
ATP2B1, ATP6V1C2, AUNIP, AXIN2, B4GALT7, BAMBI, BANF1, BBOF1, BCL11A, BCL2, BCL2L10, BCL7C, BLM, BOP1, BTBD16, BTNL9, C2, C3, CABLES2, CABP1, CACTIN, CAD, CADPS, CALML4, CAPS2,
CBFA2T2, CBX2, CCL15, CCL23, CCL5, CCN6, CCNE1, CCR6, CD83, CDA, CDC25B, CDCA5, CDCA8, CDH17, CDK4, CDK5R1, CDKN2A, CDX1, CDX2, CEBPA, CEBPB, CENPN, CEP104, CEP126, CEP19,
CERKL, CFAP20DC, CFAP263, CHD7, CHGB, CHMP1A, CHORDC1, CHP2, CHST13, CHST5, CHST6, CIB2, CITED1, CKS1B, CLDN3, CLGN, CLPTM1, CLRN3, CMSS1, CNDP1, CNOT3, CNTNAP2, CORO1A, CPLX1, CPNE1,
CPS1, CRABP1, CRABP2, CSK, CSNK2B, CXCL11, CYP1A1, CYP27A1, CYP2B6, CYP4F3, DACH1, DDAH2, DDC, DDIAS, DDX31, DEDD, DEFA5, DENND1A, DENND5B, DEPTOR, DGAT2, DKC1, DLL1, DLX6, DNAAF11,
DNAAF3, DNAJA3, DNAJC6, DNM1, DOCK4, DPEP1, DPH2, DRAP1, DSCC1, DSE, DSG3, DTNBP1, DUSP2, DYNLT2B, E2F4, ECE2, EFNA3, EHMT2, EIF3B, ENPEP, EPHB2, EPHX2, EPOP, EREG, ERI3,
ERICH2, ETV4, F10, F8, FABP1, FABP6, FAM110A, FAM120C, FAM222A, FAM241B, FAM53A, FAM53B, FAM81A, FAM89A, FBLN1, FBRSL1, FBXL6, FEZF1, FGF13, FGFR1, FGFR4, FJX1, FKBP10, FKBP4, FKBP5,
FKBP9, FLAD1, FOXC1, FOXD1, FOXRED2, FSCN1, FSD1L, FUOM, FZD1, FZD2, G0S2, GAS2, GASK1B, GDAP1, GDPD5, GEM, GFOD1, GINS2, GJB5, GLS, GNA14, GNG4, GOLT1A, GPA33, GPALPP1,
GPC3, GPR153, GPR158, GRAMD1C, GRB7, GRIN2D, GRINA, GRK2, GRTP1, GTPBP4, GUCY2C, GXYLT2, H2AC4, H2AC8, H2BC13, H2BC5, HENMT1, HEPH, HES6, HLF, HMOX1, HNF1A, HNF4A, HNRNPU, HOMER3,
HOXA10, HOXA11, HOXA13, HOXA5, HOXA6, HOXA7, HOXB13, HOXB2, HOXB3, HOXB5, HOXB6, HOXB7, HOXB8, HOXB9, HOXC10, HOXC11, HOXC6, HOXC9, HSD11B2, HSD17B1, HSD17B10, HSPB1, HSPBP1, HTR1D, HUS1,
HYCC1, HYOU1, IDH2, IGF2BP3, IGFBP4, IGSF8, IHH, IL27RA, INO80E, INSM1, INTS8, IRF3, IRF8, ISG20L2, ISX, ITGB7, JADE3, KBTBD11, KCNH2, KCNJ2, KCNK10, KCNMB4, KCTD20, KDM1B, KIFAP3,
KIZ, KLHL13, KLHL15, KLHL7, KLK12, KMT2B, KRT17, LDLRAD3, LDLRAD4, LEF1, LGALS4, LGR6, LIG3, LIMCH1, LIN7B, LIPC, LRRC75B, LSM2, LTBP3, MACROD2, MAD1L1, MAD2L2, MAGOH, MALL, MANEAL,
MAP4K2, MAPK12, MAPK9, MAZ, MBOAT7, MCM10, MCM7, MCM8, MCUR1, MDK, MEP1A, MESP1, METTL27, MGAT4A, MIB2, MIX23, MLEC, MLF1, MLLT11, MME, MOK, MRGBP, MRPL2, MRPL55, MRPS12,
MSX1, MTBP, MTERF2, MTMR11, MUC13, MYB, MYBL1, MYBL2, MYCL, MYCLP1, MYH4, MYLIP, MYO1A, MYRFL, MYRIP, NABP2, NADK2, NALF1, NANOS1, NAT1, NAT10, NAT2, NBEA, NCALD, NEB,
NEIL2, NEK11, NEK2, NEK3, NEMP1, NES, NFATC3, NFE2, NFRKB, NFS1, NKD2, NLK, NOC2L, NOP2, NOP56, NOTCH1, NOTUM, NOX1, NPAS2, NPC1L1, NPNT, NR1H3, NR4A2, NSUN5, NSUN5P2,
NT5DC2, NT5E, NUDCD1, NUDT1, NUDT19, NUP62, NXPE3, OBSCN, ODC1, ONECUT2, OPLAH, OSR2, OTUD3, OTULINL, OTX1, OVOL1, P3H4, PABIR2, PABIR3, PAK1IP1, PAPSS2, PAQR5, PARM1, PARP1, PARS2,
PAX9, PCDHB10, PCDHB13, PCDHB14, PCDHB16, PCDHB8, PCDHB9, PCK1, PCSK1N, PDE3B, PDK3, PDRG1, PDSS1, PDZRN3, PFDN2, PGAP1, PGF, PHF6, PIGT, PIK3R3, PITX1, PITX2, PLA1A, PLA2G2A, PLBD1,
PLCB1, PLCB3, PLEKHG4, PLOD3, PODXL2, POLR1A, POLR3G, PON1, PPFIA3, PPIF, PPIL1, PPIL6, PPP1R14D, PPP1R16A, PPP2R5D, PRIM2, PRKACB, PRKAR1B, PRLR, PROS1, PROX1, PRPF3, PRSS21, PSMD3, PSME3,
PTGES3L, PTGS2, PTPRE, PTPRF, PURB, PYCR2, PYCR3, PYGB, QPRT, QSOX2, RAB15, RAB36, RAB5IF, RAD54B, RAD54L, RADX, RAPGEFL1, RARRES1, RASSF10, RBCK1, RBKS, RBM14, RBM14-RBM4, RBM42, RBP1,
RCN3, REEP6, REG4, RFC3, RFWD3, RGCC, RGS16, RGS2, RHOU, RNF157, RNF166, RNF43, RPS27A, RUNX3, RXFP4, S100A4, S100A9, SAMD1, SATB1, SATB2, SCAMP3, SCPEP1, SEMA6A, SERPINE2, SERPINF1,
SERPINH1, SERPINI1, SH3RF3, SIPA1L2, SIRPA, SIX1, SKAP1, SKP2, SLC16A14, SLC16A4, SLC17A4, SLC29A1, SLC35D3, SLC35E4, SLC39A4, SLC39A5, SLC44A5, SLC52A1, SLC52A2, SMIM3, SMOC2, SMTN, SNRNP48, SNRPA1, SNX10,
SNX8, SOX12, SP6, SPATA17, SPATA2, SPINK4, SPON2, SRM, SSX2IP, ST3GAL2, ST6GALNAC4, STAMBPL1, STEEP1, STK31, STK40, STMN3, STOX1, SULT2B1, SUSD3, SUV39H1, SYT1, SYT7, TAF9B, TBC1D31, TBX3,
TCF7, TDRKH, TFAP2A, TFDP1, TFDP3, TFE3, TGFBI, TGS1, THBS2, THEM4, THNSL2, THOC2, TINAG, TLDC2, TLE2, TM4SF20, TM4SF4, TMEM117, TMEM176A, TMEM176B, TMEM200A, TMEM38B, TMEM54, TMEM74B, TMLHE,
TNFRSF1B, TNFRSF25, TNNI3, TOMM40, TOP1MT, TPM2, TRAF2, TRIB1, TRIM15, TRIM28, TRIM29, TRMT6, TRPM2, TSPAN7, TTC7B, TTI1, TTYH1, TUBAL3, UBAP2L, UBE3D, UBQLN4, UGT2B10, UGT2B11, UGT2B15, UGT2B17,
UGT2B28, UGT2B4, UGT2B7, UPF3B, URB2, URI1, USP21, USP42, VAT1, VAV3, VIL1, WDR24, WDR46, WNK2, XPO5, YBX2, ZC3H18, ZFP36L2, ZFP37, ZFTA, ZIC2, ZIC5, ZNF248, ZNF251, ZNF280C,
ZNF318, ZNF329, ZNF449, ZNF473, ZNF551, ZNF623, ZNF711, ZNF768, ZSWIM3

Gene set: PMC9879425-pone.0280989.s004.XLS-GSE112369 UP-The Upregulated Genes Of The GSE112369 Dataset
Study: PMC9879425, GSE112369
